# GO0050884 neuromuscular process controlling posture

Organism: Mus musculus
Source: miEAA, miRWalk GO mature

microRNAs (16):
- mmu-miR-149-5p
- mmu-miR-425-5p
- mmu-miR-223-3p
- mmu-miR-324-3p
- mmu-miR-15a-5p
- mmu-miR-30e-5p
- mmu-miR-340-5p
- mmu-miR-124-3p
- mmu-miR-541-5p
- mmu-mir-132
- mmu-miR-17-5p
- mmu-miR-181b-5p
- mmu-miR-7b-5p
- mmu-miR-362-5p
- mmu-miR-132-3p
- mmu-miR-136-5p
